# TAOK2 (TAO kinase 2)

Organism: Homo sapiens
Source: KEA3, STRING library
Content: functional partners from STRING

Associated proteins (351):
MTSS2 STK4 IKBKB NRP1 SMURF2 GALK2 MOB1A SUFU RASSF2 WWTR1 CDC20 ANKH MAP2K4 ARHGAP18 TEAD1 PATJ TMEM219 ABITRAM WWP1 MSN ZNF841 ECHDC3 TAOK1 MYO9B ARCN1
NCOA7 IP6K2 FJX1 STK24 STK10 PLEKHA7 UBXN7 TUBA1A SCRN3 AJUBA PRRT2 FAM124A SBF1 BRWD3 MSL2 NUP153 CCDC120 GRB2 DEFB132 NANOS2 ABHD17A RAB11FIP4 RPA1 PTTG1 PLK1
FAM222B SH3RF1 GNB1L SFRP4 MAP3K8 JAZF1 MED25 NFKBIA ELK1 BAG3 NF2 PHIP SRPX2 WWC3 INCENP TNIK CACNA1S MAPK8 MKKS PUM1 NRXN1 PPARA MAPK14 ANAPC2 AP3B1
ZDHHC8 CPNE4 GIGYF1 MTERF3 ALDOA QPRT SYTL1 CBX1 LATS2 ZNF551 STRN4 TESK1 MYC MEGF10 POLA1 NEDD4L DCAF15 AMIGO1 NMUR2 C21orf58 STK39 UBN1 C16orf54 EDARADD ZNF577
WAPL MAP4K5 PCDHB16 KNTC1 KIF22 STRN PZP DNAJC6 LSM14B DGKQ IFT140 TUBA4A DLG4 SEZ6L2 FBXL4 RO60 UBE2V1 UBE2D3 NFKBIB SUV39H1 KANK2 SPN AKAP4 NSMAF STK3
PAM HRAS ASPHD1 GAK WWC1 PCDH8 MAPK8IP3 PCYT2 RDX SHANK2 ASCC1 PAGR1 ADORA1 MAP2K6 PPP1R9B TAB2 MAP4K4 TRAF6 PLCXD2 MAP3K5 ZNF776 SUV39H2 TNF GAS7 FAT4
FBXL19 RBM25 HECW1 SULT1A3 TBX6 GRAP2 PALM2AKAP2 KIFC2 MAPK9 SMURF1 BCL10 MAP2K3 EZR IL1B STOML3 ATM RASSF5 ATP6V1A AKT1 BUB1 WBP2 B4GALT7 TLR9 MYO5A KLHL12
TUBB2A TAS1R1 CD4 AMOTL1 MARK4 BRINP1 PPP1R12C MAP3K10 BUB3 UBE2N MBP NECTIN3 IZUMO4 ITCH MAP4K2 HECW2 NAPSA MAGI1 SLC67A2 IL9R JUN CACNA1B GIGYF2 MINK1 CDK13
FRMD6 ZYX MAGI2 MAPRE3 SRPX EPS8L2 MARK2 BUB1B-PAK6 MAPK11 ZW10 SCRIB HTR7 FRMD1 TAOK3 NEURL4 LSM14A TNFRSF1A LATS1 PAFAH2 SIK2 MARK1 STRADA MYO5B PPIL6 MAP3K15
ACAP3 RGL3 SIN3B PTPN14 CACNA1C WWC2 MEX3D STRN3 APOC3 ADRA1D RALY NDOR1 KIF26A DDIT4 MAP3K1 MAP3K9 BRWD1 NSUN4 ZNF432 PTEN TGM6 RASIP1 ZWILCH ZG16 CASP9
HCN3 SLC43A2 GDPD3 TRIP12 SIK1 CDIPT ANO1 RHOA TH PPP4C TAB1 MBD5 SEMA3A NEDD4 EPS8 ERMN MAP3K7 BOLA2B SENP3 FIMP1 SH2B1 LIMD1 BUB1B CTDP1 CORO1A
ZDHHC1 DEGS1 IL1R1 FAT2 SCHIP1 NLRC4 TMEM242 MYO3B RCHY1 YAP1 PARD3B GTF3C2 ASPM MAGIX WWP2 TUBB SAV1 NANOS3 KLHDC7A ICAM2 CELSR3 SCN5A XKR9 MAPK8IP1 CD8A
A1BG-AS1 UBN2 PPM1L STK25 MAZ MAP3K19 MCEMP1 ADRA1B CAB39 INSYN2A KCTD13 INO80E AMOT TADA2A SLC9A3 TNKS2 YPEL3 MAP3K11 TLCD3B HIRIP3 NANOS1 SIK3 DEGS2 BOLA2 CENPE
CDK12 EPHB2 ADRA1A BMP2K MAGI3 CACNA1E FGFRL1 WDR64 UBR5 RGS2 SULT1A4 DDX6 RPS6KA4 RASSF7 SDK2 SLK ARHGAP8 ARVCF PLEKHA5 SHANK1 EPS8L3 ATP6V1G2 DOC2A IQCE MED30
MOB2
